Organism: Caenorhabditis elegans
Source: WormBase phenotype annotations

Genes whose perturbation gives this phenotype (2):
- clk-2 (Telomere length regulation protein clk-2): (RNAi) WBPaper00004951
- cls-1 (Protein CLASP-1): (RNAi) WBPaper00004951

Phenotype: pale adult
Adults show deficiencies in chroma resulting in increased translucency.
Identifier: WBPhenotype:0000915
Parent terms: is a adult pigmentation variant; is a pale
